# regulation of lipoprotein particle clearance

Organism: Homo sapiens
Source: Harmonizome dataset GO Biological Process Annotations
Set type: biological process
Association: gene-biological process associations from curated gene annotations
Measurement: association by literature curation

Any process that modulates the rate, frequency, or extent of lipoprotein particle clearance. Lipoprotein particle clearance is the process in which a lipoprotein particle is removed from the blood via receptor-mediated endocytosis and its constituent parts degraded. (Gene Ontology, GO_0010984)

Genes (13):
- APOC3 (apolipoprotein C3)
- CSK (C-terminal Src kinase)
- MYLIP (myosin regulatory light chain interacting protein)
- APOC2 (apolipoprotein C2)
- GPLD1 (glycosylphosphatidylinositol specific phospholipase D1)
- FGF21 (fibroblast growth factor 21)
- LIPG (lipase G, endothelial type)
- APOC1 (apolipoprotein C1)
- PCSK9 (proprotein convertase subtilisin/kexin type 9)
- GPIHBP1 (glycosylphosphatidylinositol anchored high density lipoprotein binding protein 1)
- CNPY2 (canopy FGF signaling regulator 2)
- HNRNPK (heterogeneous nuclear ribonucleoprotein K)
- LRPAP1 (LDL receptor related protein associated protein 1)

Link: http://amigo.geneontology.org/amigo/term/GO:0010984
